# regulation of protein tyrosine kinase activity (GO:0061097)

Organism: Rattus norvegicus
Source: miEAA, GO Annotations indirect mature

microRNAs (1):
rno-miR-195-5p
